Gene list: cyp2c9
Organism: Homo sapiens
Source: Harmonizome dataset GeneRIF Biological Term Annotations
Set type: biological term
Association: gene-biological term associations from literature-supported statements describing functions of genes
Measurement: association by literature curation
cytochrome P450, family 2, subfamily C, polypeptide 9. This gene encodes a member of the cytochrome P450 superfamily of enzymes. The cytochrome P450 proteins are monooxygenases which catalyze many reactions involved in drug metabolism and synthesis of cholesterol, steroids and other lipids. This protein localizes to the endoplasmic reticulum and its expression is induced by rifampin. The enzyme is known to metabolize many xenobiotics, including phenytoin, tolbutamide, ibuprofen and S-warfarin. Studies identifying individuals who are poor metabolizers of phenytoin and tolbutamide suggest that this gene is polymorphic. The gene is located within a cluster of cytochrome P450 genes on chromosome 10q24. [provided by RefSeq, Jul 2008] (NCBI Entrez Gene Database, 1559)

Genes (40):
- ABCB1 (ATP binding cassette subfamily B member 1)
- ABCC8 (ATP binding cassette subfamily C member 8)
- ABCG2 (ATP binding cassette subfamily G member 2 (JR blood group))
- APOE (apolipoprotein E)
- CRP (C-reactive protein)
- CXADR (CXADR cell adhesion molecule)
- CYB5A (cytochrome b5 type A)
- CYP1A2 (cytochrome P450 family 1 subfamily A member 2)
- CYP2A6 (cytochrome P450 family 2 subfamily A member 6)
- CYP2B6 (cytochrome P450 family 2 subfamily B member 6)
- CYP2C19 (cytochrome P450 family 2 subfamily C member 19)
- CYP2C8 (cytochrome P450 family 2 subfamily C member 8)
- CYP2C9 (cytochrome P450 family 2 subfamily C member 9)
- CYP2D6 (cytochrome P450 family 2 subfamily D member 6 (gene/pseudogene))
- CYP2E1 (cytochrome P450 family 2 subfamily E member 1)
- CYP2J2 (cytochrome P450 family 2 subfamily J member 2)
- CYP3A4 (cytochrome P450 family 3 subfamily A member 4)
- CYP3A5 (cytochrome P450 family 3 subfamily A member 5)
- CYP4F2 (cytochrome P450 family 4 subfamily F member 2)
- EPHB4 (EPH receptor B4)
- EPHX1 (epoxide hydrolase 1)
- EPHX2 (epoxide hydrolase 2)
- ESR1 (estrogen receptor 1)
- GATA4 (GATA binding protein 4)
- GGCX (gamma-glutamyl carboxylase)
- HLA-B (major histocompatibility complex, class I, B)
- HNF4A (hepatocyte nuclear factor 4 alpha)
- KCNJ11 (potassium inwardly rectifying channel subfamily J member 11)
- MED25 (mediator complex subunit 25)
- NAT2 (N-acetyltransferase 2)
- NCOA6 (nuclear receptor coactivator 6)
- NR1I2 (nuclear receptor subfamily 1 group I member 2)
- NR1I3 (nuclear receptor subfamily 1 group I member 3)
- NR3C1 (nuclear receptor subfamily 3 group C member 1)
- POR (cytochrome p450 oxidoreductase)
- SLC10A1 (solute carrier family 10 member 1)
- SLCO1B1 (solute carrier organic anion transporter family member 1B1)
- THBD (thrombomodulin)
- VDR (vitamin D receptor)
- VKORC1 (vitamin K epoxide reductase complex subunit 1)
